# MP_KETOACIDURIA

Organism: Mus musculus
Source: MSigDB 2026.2.Mm, Mammalian Phenotype Ontology

elevated amount of acetoacetate, 3-hydroxybutyrate (beta-hydroxybutyrate) and/or acetone in the urine, which are produced by fatty acid and carbohydrate metabolism and seen in conditions such as starvation and diabetes mellitus

Members (10):
Bcat2, Cdk4, Gstz1, Insr, Klf15, Neurod1, Pcbd1, Pcca, Slc13a2, Slc25a19

Exact source: MP:0002893
